GO term: specification of animal organ position
Species: Mus musculus
Database: Gene Ontology annotations
Description: The regionalization process in which information that determines the correct position at which animal organ primordia are formed is generated and perceived resulting in correct positioning of the new animal organ.
Identifier: GO:0010159
Parent terms: is a regionalization; part of animal organ morphogenesis
Aspect: biological process
Evidence codes: IDA direct assay; IGI genetic interaction; IMP mutant phenotype

Genes annotated directly (3):
- Tbx3 (T-box 3): acts upstream of or within, IDA PMID:17071745
- Bmp4 (bone morphogenetic protein 4): acts upstream of or within, IMP PMID:17071745
- Hoxa3 (homeobox A3): acts upstream of or within, IGI with Hoxb3 PMID:9520319; IGI with Hoxd3 PMID:9520319
